microRNA set: type B pancreatic cell apoptotic process (GO:0097050)
Species: Homo sapiens
Database: miEAA, GO Annotations indirect mature

microRNAs (4):
hsa-let-7c-5p, hsa-miR-17-5p, hsa-miR-25-3p, hsa-miR-335-5p
